chr6 31062660 31063093
Mus musculus, miEAA, miRBase Cluster precursor

microRNAs (2):
- mmu-mir-29a
- mmu-mir-29b-1
